# developmental and epileptic encephalopathy 122

Organism: Danio rerio
Source: Alliance of Genome Resources disease annotations
Evidence codes: IEA electronic annotation

A developmental and epileptic encephalopathy that is characterized by infantile hypotonia, severe neurodevelopmental delay, intractable seizures, and distinct dysmorphic features and that has material basis in homozygous mutation in the MDGA2 gene on chromosome 14q21.

Associated genes (1):
- mdga2a (MAM domain containing glycosylphosphatidylinositol anchor 2a): implicated via orthology, IEA based on MDGA2 (Hsa)

Identifier: DOID:0051091
Synonyms: DEE122
Parent terms: is a autosomal recessive disease; is a developmental and epileptic encephalopathy
